CTCF (CCCTC-binding factor) (part 10 of 18)
Homo sapiens, GTRD 20.06

Method: at least one ChIP-seq meta-cluster of the factor in the promoter, -1000 to +100 bp from the transcription start site

Bound genes, continued:
ENSG00000274627, ENSG00000274637, ENSG00000274647, ENSG00000274664, ENSG00000274680, ENSG00000274688, ENSG00000274702, ENSG00000274709, ENSG00000274716, ENSG00000274717, ENSG00000274721, ENSG00000274730, ENSG00000274732, ENSG00000274740, ENSG00000274748, ENSG00000274755, ENSG00000274760, ENSG00000274775, ENSG00000274798, ENSG00000274800, ENSG00000274817, ENSG00000274819, ENSG00000274823, ENSG00000274827, ENSG00000274832,
ENSG00000274835, ENSG00000274836, ENSG00000274845, ENSG00000274864, ENSG00000274874, ENSG00000274878, ENSG00000274884, ENSG00000274892, ENSG00000274915, ENSG00000274919, ENSG00000274922, ENSG00000274923, ENSG00000274934, ENSG00000274973, ENSG00000274977, ENSG00000274985, ENSG00000275001, ENSG00000275011, ENSG00000275012, ENSG00000275029, ENSG00000275033, ENSG00000275038, ENSG00000275054, ENSG00000275064, ENSG00000275069,
ENSG00000275071, ENSG00000275084, ENSG00000275103, ENSG00000275110, ENSG00000275115, ENSG00000275121, ENSG00000275130, ENSG00000275134, ENSG00000275157, ENSG00000275161, ENSG00000275163, ENSG00000275198, ENSG00000275231, ENSG00000275234, ENSG00000275239, ENSG00000275250, ENSG00000275294, ENSG00000275307, ENSG00000275339, ENSG00000275348, ENSG00000275359, ENSG00000275361, ENSG00000275372, ENSG00000275381, ENSG00000275386,
ENSG00000275395, ENSG00000275400, ENSG00000275406, ENSG00000275419, ENSG00000275437, ENSG00000275448, ENSG00000275468, ENSG00000275502, ENSG00000275503, ENSG00000275515, ENSG00000275527, ENSG00000275540, ENSG00000275559, ENSG00000275585, ENSG00000275592, ENSG00000275609, ENSG00000275613, ENSG00000275630, ENSG00000275645, ENSG00000275646, ENSG00000275666, ENSG00000275674, ENSG00000275675, ENSG00000275681, ENSG00000275688,
ENSG00000275689, ENSG00000275693, ENSG00000275733, ENSG00000275756, ENSG00000275772, ENSG00000275785, ENSG00000275787, ENSG00000275801, ENSG00000275811, ENSG00000275826, ENSG00000275834, ENSG00000275839, ENSG00000275856, ENSG00000275871, ENSG00000275875, ENSG00000275919, ENSG00000275929, ENSG00000275939, ENSG00000275942, ENSG00000275944, ENSG00000275945, ENSG00000275948, ENSG00000275956, ENSG00000275958, ENSG00000275980,
ENSG00000275981, ENSG00000276003, ENSG00000276015, ENSG00000276019, ENSG00000276048, ENSG00000276055, ENSG00000276057, ENSG00000276058, ENSG00000276064, ENSG00000276067, ENSG00000276074, ENSG00000276087, ENSG00000276089, ENSG00000276100, ENSG00000276107, ENSG00000276116, ENSG00000276141, ENSG00000276150, ENSG00000276156, ENSG00000276179, ENSG00000276185, ENSG00000276189, ENSG00000276206, ENSG00000276210, ENSG00000276225,
ENSG00000276229, ENSG00000276233, ENSG00000276277, ENSG00000276302, ENSG00000276304, ENSG00000276309, ENSG00000276332, ENSG00000276362, ENSG00000276375, ENSG00000276385, ENSG00000276386, ENSG00000276388, ENSG00000276397, ENSG00000276398, ENSG00000276413, ENSG00000276418, ENSG00000276426, ENSG00000276427, ENSG00000276428, ENSG00000276431, ENSG00000276460, ENSG00000276470, ENSG00000276490, ENSG00000276494, ENSG00000276496,
ENSG00000276514, ENSG00000276521, ENSG00000276528, ENSG00000276535, ENSG00000276538, ENSG00000276556, ENSG00000276563, ENSG00000276569, ENSG00000276576, ENSG00000276578, ENSG00000276586, ENSG00000276609, ENSG00000276632, ENSG00000276637, ENSG00000276650, ENSG00000276664, ENSG00000276670, ENSG00000276673, ENSG00000276675, ENSG00000276678, ENSG00000276680, ENSG00000276685, ENSG00000276690, ENSG00000276706, ENSG00000276718,
ENSG00000276722, ENSG00000276738, ENSG00000276763, ENSG00000276771, ENSG00000276784, ENSG00000276805, ENSG00000276828, ENSG00000276859, ENSG00000276868, ENSG00000276873, ENSG00000276892, ENSG00000276897, ENSG00000276919, ENSG00000276923, ENSG00000276928, ENSG00000276945, ENSG00000276949, ENSG00000276958, ENSG00000276960, ENSG00000276965, ENSG00000276972, ENSG00000276991, ENSG00000276992, ENSG00000277013, ENSG00000277040,
ENSG00000277041, ENSG00000277056, ENSG00000277066, ENSG00000277072, ENSG00000277081, ENSG00000277096, ENSG00000277099, ENSG00000277103, ENSG00000277108, ENSG00000277112, ENSG00000277119, ENSG00000277124, ENSG00000277129, ENSG00000277142, ENSG00000277162, ENSG00000277171, ENSG00000277174, ENSG00000277188, ENSG00000277192, ENSG00000277206, ENSG00000277227, ENSG00000277269, ENSG00000277288, ENSG00000277290, ENSG00000277311,
ENSG00000277319, ENSG00000277320, ENSG00000277324, ENSG00000277327, ENSG00000277357, ENSG00000277397, ENSG00000277406, ENSG00000277408, ENSG00000277413, ENSG00000277422, ENSG00000277427, ENSG00000277444, ENSG00000277460, ENSG00000277465, ENSG00000277466, ENSG00000277469, ENSG00000277479, ENSG00000277492, ENSG00000277496, ENSG00000277498, ENSG00000277502, ENSG00000277509, ENSG00000277511, ENSG00000277516, ENSG00000277524,
ENSG00000277527, ENSG00000277542, ENSG00000277553, ENSG00000277563, ENSG00000277568, ENSG00000277572, ENSG00000277576, ENSG00000277577, ENSG00000277583, ENSG00000277598, ENSG00000277599, ENSG00000277602, ENSG00000277611, ENSG00000277640, ENSG00000277653, ENSG00000277670, ENSG00000277672, ENSG00000277673, ENSG00000277694, ENSG00000277705, ENSG00000277708, ENSG00000277715, ENSG00000277718, ENSG00000277737, ENSG00000277746,
ENSG00000277757, ENSG00000277764, ENSG00000277766, ENSG00000277782, ENSG00000277795, ENSG00000277809, ENSG00000277826, ENSG00000277830, ENSG00000277831, ENSG00000277867, ENSG00000277876, ENSG00000277878, ENSG00000277881, ENSG00000277907, ENSG00000277913, ENSG00000277916, ENSG00000277922, ENSG00000277941, ENSG00000277948, ENSG00000277957, ENSG00000277966, ENSG00000277967, ENSG00000277971, ENSG00000277977, ENSG00000277981,
ENSG00000277986, ENSG00000277994, ENSG00000278004, ENSG00000278009, ENSG00000278013, ENSG00000278020, ENSG00000278026, ENSG00000278029, ENSG00000278039, ENSG00000278040, ENSG00000278041, ENSG00000278045, ENSG00000278050, ENSG00000278055, ENSG00000278077, ENSG00000278083, ENSG00000278104, ENSG00000278106, ENSG00000278113, ENSG00000278130, ENSG00000278144, ENSG00000278180, ENSG00000278181, ENSG00000278193, ENSG00000278200,
ENSG00000278205, ENSG00000278206, ENSG00000278215, ENSG00000278217, ENSG00000278234, ENSG00000278236, ENSG00000278237, ENSG00000278283, ENSG00000278292, ENSG00000278305, ENSG00000278324, ENSG00000278330, ENSG00000278332, ENSG00000278333, ENSG00000278334, ENSG00000278337, ENSG00000278342, ENSG00000278382, ENSG00000278388, ENSG00000278400, ENSG00000278404, ENSG00000278408, ENSG00000278410, ENSG00000278413, ENSG00000278424,
ENSG00000278446, ENSG00000278448, ENSG00000278451, ENSG00000278454, ENSG00000278477, ENSG00000278480, ENSG00000278482, ENSG00000278499, ENSG00000278513, ENSG00000278531, ENSG00000278572, ENSG00000278577, ENSG00000278580, ENSG00000278582, ENSG00000278586, ENSG00000278587, ENSG00000278589, ENSG00000278592, ENSG00000278593, ENSG00000278621, ENSG00000278630, ENSG00000278638, ENSG00000278643, ENSG00000278647, ENSG00000278650,
ENSG00000278655, ENSG00000278665, ENSG00000278667, ENSG00000278678, ENSG00000278687, ENSG00000278694, ENSG00000278708, ENSG00000278725, ENSG00000278736, ENSG00000278744, ENSG00000278745, ENSG00000278754, ENSG00000278773, ENSG00000278778, ENSG00000278791, ENSG00000278797, ENSG00000278802, ENSG00000278813, ENSG00000278819, ENSG00000278822, ENSG00000278830, ENSG00000278842, ENSG00000278852, ENSG00000278861, ENSG00000278862,
ENSG00000278863, ENSG00000278864, ENSG00000278865, ENSG00000278868, ENSG00000278874, ENSG00000278879, ENSG00000278888, ENSG00000278891, ENSG00000278893, ENSG00000278894, ENSG00000278896, ENSG00000278897, ENSG00000278898, ENSG00000278901, ENSG00000278905, ENSG00000278911, ENSG00000278913, ENSG00000278914, ENSG00000278915, ENSG00000278918, ENSG00000278922, ENSG00000278928, ENSG00000278929, ENSG00000278934, ENSG00000278939,
ENSG00000278941, ENSG00000278942, ENSG00000278945, ENSG00000278948, ENSG00000278951, ENSG00000278952, ENSG00000278953, ENSG00000278954, ENSG00000278957, ENSG00000278958, ENSG00000278959, ENSG00000278962, ENSG00000278963, ENSG00000278964, ENSG00000278965, ENSG00000278966, ENSG00000278967, ENSG00000278969, ENSG00000278971, ENSG00000278972, ENSG00000278973, ENSG00000278977, ENSG00000278979, ENSG00000278980, ENSG00000278982,
ENSG00000278983, ENSG00000278985, ENSG00000278986, ENSG00000278987, ENSG00000278990, ENSG00000278991, ENSG00000278992, ENSG00000278993, ENSG00000278995, ENSG00000278997, ENSG00000278998, ENSG00000278999, ENSG00000279001, ENSG00000279004, ENSG00000279005, ENSG00000279007, ENSG00000279009, ENSG00000279010, ENSG00000279014, ENSG00000279015, ENSG00000279017, ENSG00000279018, ENSG00000279019, ENSG00000279021, ENSG00000279022,
ENSG00000279023, ENSG00000279024, ENSG00000279025, ENSG00000279026, ENSG00000279029, ENSG00000279030, ENSG00000279031, ENSG00000279032, ENSG00000279034, ENSG00000279035, ENSG00000279036, ENSG00000279040, ENSG00000279043, ENSG00000279044, ENSG00000279046, ENSG00000279048, ENSG00000279049, ENSG00000279054, ENSG00000279061, ENSG00000279063, ENSG00000279065, ENSG00000279066, ENSG00000279067, ENSG00000279068, ENSG00000279069,
ENSG00000279071, ENSG00000279073, ENSG00000279075, ENSG00000279076, ENSG00000279077, ENSG00000279082, ENSG00000279084, ENSG00000279086, ENSG00000279087, ENSG00000279089, ENSG00000279090, ENSG00000279093, ENSG00000279096, ENSG00000279097, ENSG00000279098, ENSG00000279099, ENSG00000279100, ENSG00000279103, ENSG00000279106, ENSG00000279107, ENSG00000279108, ENSG00000279113, ENSG00000279114, ENSG00000279117, ENSG00000279118,
ENSG00000279119, ENSG00000279120, ENSG00000279121, ENSG00000279122, ENSG00000279123, ENSG00000279125, ENSG00000279127, ENSG00000279128, ENSG00000279129, ENSG00000279131, ENSG00000279135, ENSG00000279136, ENSG00000279137, ENSG00000279138, ENSG00000279140, ENSG00000279142, ENSG00000279143, ENSG00000279144, ENSG00000279146, ENSG00000279152, ENSG00000279153, ENSG00000279155, ENSG00000279161, ENSG00000279162, ENSG00000279164,
ENSG00000279166, ENSG00000279167, ENSG00000279172, ENSG00000279174, ENSG00000279176, ENSG00000279179, ENSG00000279183, ENSG00000279184, ENSG00000279189, ENSG00000279190, ENSG00000279193, ENSG00000279196, ENSG00000279198, ENSG00000279202, ENSG00000279203, ENSG00000279204, ENSG00000279205, ENSG00000279207, ENSG00000279212, ENSG00000279214, ENSG00000279218, ENSG00000279220, ENSG00000279221, ENSG00000279222, ENSG00000279227,
ENSG00000279229, ENSG00000279230, ENSG00000279233, ENSG00000279235, ENSG00000279236, ENSG00000279237, ENSG00000279243, ENSG00000279244, ENSG00000279250, ENSG00000279253, ENSG00000279254, ENSG00000279255, ENSG00000279257, ENSG00000279259, ENSG00000279262, ENSG00000279264, ENSG00000279266, ENSG00000279269, ENSG00000279271, ENSG00000279273, ENSG00000279275, ENSG00000279277, ENSG00000279281, ENSG00000279282, ENSG00000279283,
ENSG00000279284, ENSG00000279289, ENSG00000279294, ENSG00000279295, ENSG00000279296, ENSG00000279300, ENSG00000279302, ENSG00000279304, ENSG00000279305, ENSG00000279306, ENSG00000279310, ENSG00000279311, ENSG00000279320, ENSG00000279322, ENSG00000279326, ENSG00000279329, ENSG00000279330, ENSG00000279332, ENSG00000279334, ENSG00000279336, ENSG00000279339, ENSG00000279340, ENSG00000279341, ENSG00000279344, ENSG00000279346,
ENSG00000279348, ENSG00000279349, ENSG00000279353, ENSG00000279354, ENSG00000279356, ENSG00000279357, ENSG00000279360, ENSG00000279362, ENSG00000279363, ENSG00000279365, ENSG00000279368, ENSG00000279369, ENSG00000279372, ENSG00000279373, ENSG00000279376, ENSG00000279378, ENSG00000279379, ENSG00000279380, ENSG00000279382, ENSG00000279384, ENSG00000279387, ENSG00000279388, ENSG00000279391, ENSG00000279393, ENSG00000279394,
ENSG00000279396, ENSG00000279397, ENSG00000279398, ENSG00000279399, ENSG00000279401, ENSG00000279403, ENSG00000279406, ENSG00000279407, ENSG00000279409, ENSG00000279410, ENSG00000279411, ENSG00000279412, ENSG00000279413, ENSG00000279416, ENSG00000279419, ENSG00000279420, ENSG00000279422, ENSG00000279423, ENSG00000279426, ENSG00000279429, ENSG00000279430, ENSG00000279431, ENSG00000279432, ENSG00000279433, ENSG00000279435,
ENSG00000279439, ENSG00000279441, ENSG00000279444, ENSG00000279446, ENSG00000279447, ENSG00000279448, ENSG00000279450, ENSG00000279453, ENSG00000279454, ENSG00000279455, ENSG00000279459, ENSG00000279462, ENSG00000279464, ENSG00000279469, ENSG00000279470, ENSG00000279471, ENSG00000279472, ENSG00000279475, ENSG00000279478, ENSG00000279480, ENSG00000279482, ENSG00000279484, ENSG00000279485, ENSG00000279487, ENSG00000279488,
ENSG00000279489, ENSG00000279490, ENSG00000279491, ENSG00000279495, ENSG00000279498, ENSG00000279499, ENSG00000279500, ENSG00000279502, ENSG00000279503, ENSG00000279504, ENSG00000279505, ENSG00000279507, ENSG00000279509, ENSG00000279511, ENSG00000279513, ENSG00000279515, ENSG00000279517, ENSG00000279518, ENSG00000279520, ENSG00000279521, ENSG00000279522, ENSG00000279526, ENSG00000279527, ENSG00000279530, ENSG00000279531,
ENSG00000279532, ENSG00000279536, ENSG00000279539, ENSG00000279543, ENSG00000279544, ENSG00000279546, ENSG00000279549, ENSG00000279550, ENSG00000279559, ENSG00000279562, ENSG00000279570, ENSG00000279573, ENSG00000279575, ENSG00000279576, ENSG00000279579, ENSG00000279581, ENSG00000279584, ENSG00000279586, ENSG00000279588, ENSG00000279590, ENSG00000279591, ENSG00000279592, ENSG00000279593, ENSG00000279594, ENSG00000279598,
ENSG00000279599, ENSG00000279601, ENSG00000279602, ENSG00000279605, ENSG00000279606, ENSG00000279608, ENSG00000279609, ENSG00000279610, ENSG00000279611, ENSG00000279613, ENSG00000279616, ENSG00000279617, ENSG00000279619, ENSG00000279620, ENSG00000279628, ENSG00000279629, ENSG00000279630, ENSG00000279631, ENSG00000279637, ENSG00000279640, ENSG00000279641, ENSG00000279642, ENSG00000279644, ENSG00000279648, ENSG00000279653,
ENSG00000279654, ENSG00000279655, ENSG00000279657, ENSG00000279658, ENSG00000279660, ENSG00000279662, ENSG00000279663, ENSG00000279671, ENSG00000279672, ENSG00000279673, ENSG00000279675, ENSG00000279676, ENSG00000279678, ENSG00000279679, ENSG00000279681, ENSG00000279686, ENSG00000279689, ENSG00000279690, ENSG00000279691, ENSG00000279692, ENSG00000279693, ENSG00000279694, ENSG00000279695, ENSG00000279696, ENSG00000279697,
ENSG00000279698, ENSG00000279699, ENSG00000279700, ENSG00000279703, ENSG00000279704, ENSG00000279707, ENSG00000279708, ENSG00000279711, ENSG00000279713, ENSG00000279715, ENSG00000279716, ENSG00000279718, ENSG00000279719, ENSG00000279722, ENSG00000279724, ENSG00000279725, ENSG00000279729, ENSG00000279730, ENSG00000279733, ENSG00000279737, ENSG00000279739, ENSG00000279741, ENSG00000279742, ENSG00000279743, ENSG00000279744,
ENSG00000279745, ENSG00000279747, ENSG00000279748, ENSG00000279749, ENSG00000279752, ENSG00000279753, ENSG00000279755, ENSG00000279756, ENSG00000279757, ENSG00000279759, ENSG00000279764, ENSG00000279766, ENSG00000279767, ENSG00000279771, ENSG00000279774, ENSG00000279775, ENSG00000279778, ENSG00000279779, ENSG00000279781, ENSG00000279785, ENSG00000279786, ENSG00000279789, ENSG00000279790, ENSG00000279791, ENSG00000279793,
ENSG00000279794, ENSG00000279796, ENSG00000279799, ENSG00000279803, ENSG00000279805, ENSG00000279806, ENSG00000279808, ENSG00000279809, ENSG00000279811, ENSG00000279812, ENSG00000279813, ENSG00000279814, ENSG00000279815, ENSG00000279816, ENSG00000279819, ENSG00000279822, ENSG00000279824, ENSG00000279825, ENSG00000279827, ENSG00000279829, ENSG00000279833, ENSG00000279834, ENSG00000279835, ENSG00000279836, ENSG00000279837,
ENSG00000279840, ENSG00000279842, ENSG00000279849, ENSG00000279850, ENSG00000279852, ENSG00000279853, ENSG00000279856, ENSG00000279858, ENSG00000279859, ENSG00000279861, ENSG00000279865, ENSG00000279875, ENSG00000279876, ENSG00000279877, ENSG00000279878, ENSG00000279879, ENSG00000279881, ENSG00000279884, ENSG00000279885, ENSG00000279886, ENSG00000279887, ENSG00000279901, ENSG00000279904, ENSG00000279905, ENSG00000279906,
ENSG00000279907, ENSG00000279908, ENSG00000279913, ENSG00000279917, ENSG00000279919, ENSG00000279925, ENSG00000279926, ENSG00000279929, ENSG00000279930, ENSG00000279933, ENSG00000279935, ENSG00000279936, ENSG00000279939, ENSG00000279942, ENSG00000279945, ENSG00000279946, ENSG00000279952, ENSG00000279953, ENSG00000279955, ENSG00000279956, ENSG00000279959, ENSG00000279962, ENSG00000279963, ENSG00000279965, ENSG00000279966,
ENSG00000279970, ENSG00000279971, ENSG00000279976, ENSG00000279977, ENSG00000279979, ENSG00000279981, ENSG00000279982, ENSG00000279983, ENSG00000279985, ENSG00000279986, ENSG00000279988, ENSG00000279992, ENSG00000279993, ENSG00000279994, ENSG00000279996, ENSG00000280002, ENSG00000280003, ENSG00000280014, ENSG00000280017, ENSG00000280020, ENSG00000280022, ENSG00000280027, ENSG00000280028, ENSG00000280032, ENSG00000280033,
ENSG00000280034, ENSG00000280035, ENSG00000280037, ENSG00000280040, ENSG00000280041, ENSG00000280042, ENSG00000280043, ENSG00000280044, ENSG00000280046, ENSG00000280047, ENSG00000280050, ENSG00000280053, ENSG00000280054, ENSG00000280056, ENSG00000280059, ENSG00000280060, ENSG00000280061, ENSG00000280063, ENSG00000280064, ENSG00000280068, ENSG00000280069, ENSG00000280070, ENSG00000280073, ENSG00000280077, ENSG00000280078,
ENSG00000280079, ENSG00000280083, ENSG00000280086, ENSG00000280087, ENSG00000280088, ENSG00000280089, ENSG00000280092, ENSG00000280093, ENSG00000280096, ENSG00000280097, ENSG00000280098, ENSG00000280099, ENSG00000280104, ENSG00000280107, ENSG00000280109, ENSG00000280110, ENSG00000280113, ENSG00000280115, ENSG00000280116, ENSG00000280117, ENSG00000280121, ENSG00000280122, ENSG00000280124, ENSG00000280127, ENSG00000280128,
ENSG00000280129, ENSG00000280131, ENSG00000280132, ENSG00000280136, ENSG00000280138, ENSG00000280139, ENSG00000280141, ENSG00000280142, ENSG00000280143, ENSG00000280144, ENSG00000280147, ENSG00000280148, ENSG00000280149, ENSG00000280151, ENSG00000280152, ENSG00000280153, ENSG00000280154, ENSG00000280155, ENSG00000280156, ENSG00000280157, ENSG00000280158, ENSG00000280159, ENSG00000280160, ENSG00000280161, ENSG00000280162,
ENSG00000280163, ENSG00000280166, ENSG00000280167, ENSG00000280168, ENSG00000280170, ENSG00000280177, ENSG00000280178, ENSG00000280180, ENSG00000280182, ENSG00000280183, ENSG00000280184, ENSG00000280186, ENSG00000280187, ENSG00000280188, ENSG00000280190, ENSG00000280194, ENSG00000280196, ENSG00000280198, ENSG00000280200, ENSG00000280202, ENSG00000280205, ENSG00000280211, ENSG00000280212, ENSG00000280214, ENSG00000280215,
ENSG00000280216, ENSG00000280219, ENSG00000280220, ENSG00000280221, ENSG00000280222, ENSG00000280225, ENSG00000280226, ENSG00000280227, ENSG00000280229, ENSG00000280231, ENSG00000280232, ENSG00000280233, ENSG00000280238, ENSG00000280239, ENSG00000280240, ENSG00000280241, ENSG00000280247, ENSG00000280248, ENSG00000280251, ENSG00000280254, ENSG00000280255, ENSG00000280257, ENSG00000280260, ENSG00000280262, ENSG00000280265,
ENSG00000280266, ENSG00000280269, ENSG00000280270, ENSG00000280274, ENSG00000280277, ENSG00000280280, ENSG00000280281, ENSG00000280283, ENSG00000280285, ENSG00000280288, ENSG00000280291, ENSG00000280295, ENSG00000280298, ENSG00000280299, ENSG00000280300, ENSG00000280302, ENSG00000280303, ENSG00000280304, ENSG00000280307, ENSG00000280308, ENSG00000280309, ENSG00000280310, ENSG00000280311, ENSG00000280312, ENSG00000280316,
ENSG00000280318, ENSG00000280320, ENSG00000280321, ENSG00000280323, ENSG00000280326, ENSG00000280331, ENSG00000280332, ENSG00000280333, ENSG00000280338, ENSG00000280339, ENSG00000280340, ENSG00000280344, ENSG00000280348, ENSG00000280349, ENSG00000280351, ENSG00000280353, ENSG00000280354, ENSG00000280355, ENSG00000280356, ENSG00000280357, ENSG00000280359, ENSG00000280360, ENSG00000280362, ENSG00000280363, ENSG00000280364,
ENSG00000280365, ENSG00000280367, ENSG00000280368, ENSG00000280369, ENSG00000280376, ENSG00000280378, ENSG00000280379, ENSG00000280380, ENSG00000280385, ENSG00000280387, ENSG00000280390, ENSG00000280393, ENSG00000280394, ENSG00000280396, ENSG00000280397, ENSG00000280400, ENSG00000280401, ENSG00000280406, ENSG00000280407, ENSG00000280408, ENSG00000280412, ENSG00000280414, ENSG00000280416, ENSG00000280417, ENSG00000280419,
ENSG00000280420, ENSG00000280422, ENSG00000280423, ENSG00000280426, ENSG00000280431, ENSG00000280432, ENSG00000280435, ENSG00000280438, ENSG00000280439, ENSG00000280440, ENSG00000280443, ENSG00000280444, ENSG00000280446, ENSG00000280449, ENSG00000280450, ENSG00000280453, ENSG00000280454, ENSG00000280473, ENSG00000280485, ENSG00000280494, ENSG00000280530, ENSG00000280537, ENSG00000280554, ENSG00000280560, ENSG00000280561,
ENSG00000280571, ENSG00000280575, ENSG00000280603, ENSG00000280607, ENSG00000280649, ENSG00000280665, ENSG00000280671, ENSG00000280675, ENSG00000280683, ENSG00000280684, ENSG00000280711, ENSG00000280717, ENSG00000280734, ENSG00000280744, ENSG00000280755, ENSG00000280778, ENSG00000280836, ENSG00000280850, ENSG00000280852, ENSG00000280890, ENSG00000280893, ENSG00000280904, ENSG00000280916, ENSG00000280968, ENSG00000280987,
ENSG00000280991, ENSG00000281008, ENSG00000281010, ENSG00000281039, ENSG00000281100, ENSG00000281126, ENSG00000281162, ENSG00000281182, ENSG00000281192, ENSG00000281267, ENSG00000281273, ENSG00000281282, ENSG00000281311, ENSG00000281325, ENSG00000281331, ENSG00000281332, ENSG00000281348, ENSG00000281370, ENSG00000281469, ENSG00000281501, ENSG00000281523, ENSG00000281527, ENSG00000281548, ENSG00000281566, ENSG00000281571,
ENSG00000281602, ENSG00000281608, ENSG00000281613, ENSG00000281620, ENSG00000281635, ENSG00000281641, ENSG00000281656, ENSG00000281657, ENSG00000281676, ENSG00000281721, ENSG00000281741, ENSG00000281769, ENSG00000281781, ENSG00000281808, ENSG00000281825, ENSG00000281873, ENSG00000281880, ENSG00000281881, ENSG00000281883, ENSG00000281889, ENSG00000281899, ENSG00000281937, ENSG00000281938, ENSG00000281941, ENSG00000281955,
ENSG00000281969, ENSG00000281974, ENSG00000282024, ENSG00000282034, ENSG00000282097, ENSG00000282100, ENSG00000282199, ENSG00000282206, ENSG00000282222, ENSG00000282278, ENSG00000282300, ENSG00000282327, ENSG00000282381, ENSG00000282413, ENSG00000282432, ENSG00000282501, ENSG00000282502, ENSG00000282508, ENSG00000282527, ENSG00000282682, ENSG00000282697, ENSG00000282718, ENSG00000282728, ENSG00000282732, ENSG00000282742,
ENSG00000282774, ENSG00000282827, ENSG00000282834, ENSG00000282836, ENSG00000282840, ENSG00000282842, ENSG00000282855, ENSG00000282870, ENSG00000282879, ENSG00000282885, ENSG00000282890, ENSG00000282907, ENSG00000282912, ENSG00000282922, ENSG00000282933, ENSG00000282940, ENSG00000282943, ENSG00000282949, ENSG00000282950, ENSG00000282968, ENSG00000282975, ENSG00000282978, ENSG00000282980, ENSG00000282988, ENSG00000282993,
ENSG00000282995, ENSG00000282996, ENSG00000283000, ENSG00000283005, ENSG00000283010, ENSG00000283016, ENSG00000283023, ENSG00000283052, ENSG00000283057, ENSG00000283064, ENSG00000283065, ENSG00000283097, ENSG00000283101, ENSG00000283108, ENSG00000283117, ENSG00000283123, ENSG00000283130, ENSG00000283138, ENSG00000283141, ENSG00000283142, ENSG00000283143, ENSG00000283151, ENSG00000283155, ENSG00000283156, ENSG00000283162,
ENSG00000283171, ENSG00000283176, ENSG00000283179, ENSG00000283182, ENSG00000283186, ENSG00000283189, ENSG00000283196, ENSG00000283198, ENSG00000283201, ENSG00000283202, ENSG00000283208, ENSG00000283214, ENSG00000283224, ENSG00000283228, ENSG00000283229, ENSG00000283230, ENSG00000283233, ENSG00000283234, ENSG00000283236, ENSG00000283245, ENSG00000283251, ENSG00000283253, ENSG00000283257, ENSG00000283263, ENSG00000283265,
ENSG00000283266, ENSG00000283269, ENSG00000283270, ENSG00000283277, ENSG00000283285, ENSG00000283295, ENSG00000283299, ENSG00000283310, ENSG00000283312, ENSG00000283316, ENSG00000283321, ENSG00000283332, ENSG00000283338, ENSG00000283342, ENSG00000283352, ENSG00000283355, ENSG00000283366, ENSG00000283367, ENSG00000283368, ENSG00000283376, ENSG00000283390, ENSG00000283393, ENSG00000283396, ENSG00000283403, ENSG00000283408,
ENSG00000283411, ENSG00000283422, ENSG00000283430, ENSG00000283436, ENSG00000283440, ENSG00000283445, ENSG00000283451, ENSG00000283452, ENSG00000283467, ENSG00000283479, ENSG00000283483, ENSG00000283485, ENSG00000283491, ENSG00000283494, ENSG00000283495, ENSG00000283511, ENSG00000283515, ENSG00000283518, ENSG00000283525, ENSG00000283528, ENSG00000283529, ENSG00000283533, ENSG00000283535, ENSG00000283549, ENSG00000283557,
ENSG00000283563, ENSG00000283576, ENSG00000283577, ENSG00000283580, ENSG00000283583, ENSG00000283586, ENSG00000283587, ENSG00000283590, ENSG00000283602, ENSG00000283617, ENSG00000283618, ENSG00000283619, ENSG00000283620, ENSG00000283623, ENSG00000283625, ENSG00000283627, ENSG00000283635, ENSG00000283652, ENSG00000283653, ENSG00000283659, ENSG00000283663, ENSG00000283679, ENSG00000283686, ENSG00000283695, ENTHD1,
ENTPD1, ENTPD1-AS1, ENTPD2, ENTPD3, ENTPD3-AS1, ENTPD4, ENTPD5, ENTPD6, ENTPD7, ENTPD8, ENTR1, ENTREP1, ENTREP2, ENTREP3, ENY2, EOGT, EOLA1, EOLA1-DT, EOLA2, EOLA2-DT, EOMES, EP300, EP300-AS1, EP400, EP400P1,
EPAS1, EPB41, EPB41L1, EPB41L2, EPB41L3, EPB41L4A, EPB41L4A-AS3, EPB41L4A-DT, EPB41L4B, EPB41L5, EPB42, EPC1, EPC1-AS1, EPC2, EPCAM, EPCIP, EPCIP-AS1, EPDR1, EPG5, EPGN, EPHA1, EPHA1-AS1, EPHA10, EPHA2, EPHA3,
EPHA4, EPHA5, EPHA5-AS1, EPHA6, EPHA7, EPHA8, EPHB1, EPHB2, EPHB3, EPHB4, EPHB6, EPHX1, EPHX2, EPHX3, EPHX4, EPIC1, EPIST, EPM2A, EPM2A-DT, EPM2AIP1, EPN1, EPN2, EPN2-AS1, EPN3, EPO,
EPOP, EPOR, EPPK1, EPRS1, EPS15, EPS15-AS1, EPS15L1, EPS8, EPS8L1, EPS8L2, EPS8L3, EPSTI1, EPX, EPYC, EQTN, ERAL1, ERAP1, ERAP2, ERAS, ERBB2, ERBB3, ERBB4, ERBIN, ERC1, ERC2,
ERC2-IT1, ERCC1, ERCC2, ERCC3, ERCC4, ERCC5, ERCC6, ERCC6L, ERCC6L2, ERCC6L2-AS1, ERCC8, EREG, ERF, ERFE, ERFL, ERG, ERG28, ERGIC1, ERGIC2, ERGIC3, ERH, ERI1, ERI2, ERI3, ERI3-IT1,
ERICH1, ERICH3, ERICH3-AS1, ERICH4, ERICH5, ERICH6, ERICH6-AS1, ERICH6B, ERLEC1, ERLIN1, ERLIN2, ERLN, ERLNC1, ERMAP, ERMARD, ERMN, ERMP1, ERN1, ERN2, ERO1A, ERO1B, ERP27, ERP29, ERP44, ERRFI1,
ERV3-1, ERVE-5, ERVFRD-1, ERVK3-1, ERVMER34-1, ERVV-2, ERVW-1, ESAM, ESAM-AS1, ESCO1, ESCO2, ESD, ESF1, ESM1, ESPL1, ESPN, ESPNL, ESR1, ESR2, ESRP1, ESRP2, ESRRA, ESRRB, ESRRG, ESS2
